Gene list: Alcohol dehydrogenase GroES-like
Species: Homo sapiens
Database: Harmonizome dataset InterPro Predicted Protein Domain Annotations
Link: https://www.ebi.ac.uk/interpro/entry/IPR013154
Set type: protein domain
Association: protein-protein domain associations by sequence similarity to domain signatures
Measurement: association by computational motif search

Genes (16):
ADH1A, ADH1B, ADH1C, ADH4, ADH5, ADH6, ADH7, CRYZ, CRYZL1, MECR, PTGR3, RTN4IP1, SORD, TP53I3, VAT1, VAT1L
